neurodegeneration with brain iron accumulation 4
Homo sapiens, GenCC gene-disease validity submissions

Identifier: MONDO:0013674

Genes (1):
- C19orf12 (chromosome 19 open reading frame 12): strong (autosomal recessive, Ambry Genetics); moderate (autosomal dominant, Ambry Genetics); definitive (autosomal recessive, ClinGen) PMID:21981780 PMID:22584950; moderate (autosomal dominant, ClinGen) PMID:21981780 PMID:23857908; 6 more
